microRNA set: signal recognition particle, endoplasmic reticulum targeting (GO:0005786)
Species: Mus musculus
Database: miEAA, GO Annotations indirect mature

microRNAs (10):
mmu-miR-15a-5p, mmu-miR-329-3p, mmu-miR-3473d, mmu-miR-34b-5p, mmu-miR-362-3p, mmu-miR-425-5p, mmu-miR-466f, mmu-miR-466f-5p, mmu-miR-466i-3p, mmu-miR-674-5p
